# Cobblestone lissencephaly without muscular or ocular involvement ORPHA:352682

Organism: Homo sapiens
Source: Enrichr library Orphanet Augmented 2021
Set type: genes associated with a disease
Resource: http://www.orphadata.org/

Genes (101):
ADCY6 ADGRL2 AMOTL2 ANTXR1 ARHGAP29 ARSJ BCAR1 CALD1 CAP2 CAVIN1 CCN1 CCN2 CCND1 CD276 CDC42BPA CHST3 CNN3 COL12A1 COL16A1 COL4A1 COL4A2 COL5A2 CTNND1 CTTN DAB2IP
DCBLD2 DDAH1 DENND2B DOCK1 DST EFEMP1 EGFR ENAH EPHA2 ERRFI1 FAM114A1 FAT1 FBLIM1 FERMT2 FKBP10 FKBP9 FN1 FRMD6 FSTL1 FZD4 GNG12 GPX8 HSPG2 KDELR3 KIRREL1
LAMB1 LAMB2 LAMC1 LIFR LRIG3 LRP6 MAGI1 MID1 MPDZ MYO1B NAV2 NCKAP1 NR2F2 OBSL1 P4HA2 PARVA PHLDB1 PLOD2 PLS3 PPFIBP1 PPIC PRRG1 PTPN14 PTPN21 PTPRF
PTPRG RAI14 RBFOX2 RHBDF1 RND3 S100A16 SCARA3 SERPINH1 SH3BP4 SH3D19 SMARCA1 SNAI2 SNX7 SPRY4 SRPX SYDE1 TANC1 TEAD1 TENM3 TJP1 TPM1 TSPAN6 TUSC3 UACA WWTR1
YAP1
